GO term: luteinizing hormone signaling pathway
Species: Mus musculus
Database: Gene Ontology annotations
Description: A G protein-coupled receptor signaling pathway initiated by luteinizing hormone binding to its receptor on the surface of a target cell, and ending with the regulation of a downstream cellular process.
Identifier: GO:0042700
Synonyms: luteinizing hormone signalling pathway
Parent terms: is a G protein-coupled receptor signaling pathway
Aspect: biological process
Evidence codes: IBA biological aspect of ancestor; IDA direct assay; IEA electronic annotation; ISO sequence orthology; ISS sequence or structural similarity

Genes annotated directly (3):
- Ereg (epiregulin): involved in, ISS; ISO; IEA
- Lhb (luteinizing hormone beta): acts upstream of or within, IDA (part of ovarian follicle development; occurs in ovary) PMID:19474061 | involved in, IBA
- Lhcgr (luteinizing hormone/choriogonadotropin receptor): involved in, ISS; IBA; ISO; IEA
